Organism: Homo sapiens
Source: ChEA3 tissue library, osteoblast
Content: genes co-expressed with the factor in samples of this tissue

Co-expressed genes (300):
ARMCX5, USP38, ZNF304, MTDH, MAN1A2, DDI2, NUFIP2, BTBD7, LMTK2, ARHGAP35, DDX6, MED13, AP1G1, TAOK1, USP24, FARP2, ATAD2B, ANKRD13C, LMBR1, ZNF491, ZNF81, TNKS2, TRAPPC8, GAPVD1, UBR3,
SEC31A, PHF20L1, RP11-113D6.10, PDZD8, TPP2, UBR1, SETX, FHIP2A, UBE4A, ZMYM4, ZYG11B, ZNF800, RANBP2, AFF4, NF1, USP9X, HECTD1, RBAK, EXOC8, TMTC3, ARHGEF12, ZBTB33, ANKRD17, MBNL1, LARP1B,
BRD10, DICER1, CAMSAP2, TASOR2, ZNF615, ATG2B, ASH1L, WDR7, MFAP3, ZNF17, TRAPPC11, ANKRD50, HYCC2, NOTCH2, ZXDB, LPP, PRR14L, CUL5, MYO1E, USP34, GSK3B, SETD2, LNPEP, UBE3A, LEMD3,
TRAF6, CLTC, RSPRY1, INO80D, SYNJ2, BAG5, ZC3H11A, USP47, RBM12B, NSD1, PIKFYVE, PIK3R4, RPS6KC1, PRDM10, TET2, ZNF587B, SCAF11, MAP2K4, ZNF354C, PIK3C2A, PTAR1, LINS1, RLIM, DNAH10OS, PDS5A,
RIPK1, STAM2, ZNF644, XPR1, MON2, SOS2, TMX2P1, RBM12, TRAPPC10, ASB7, ZNF623, ELK4, ZNF134, CANX, ZNF41, ZNF548, FRS2, ATMIN, ZNF148, SNRK, UBR2, ZXDA, BPTF, CAMSAP1, MAPK1,
CDH11, SKIC3, POLR3B, DHX29, ZNF551, CFAP97, MIB1, ARFGEF1, FBXO30, KIF1B, ZNF776, IDE, FAM120A, XPO4, ZNF879, KLHL20, ZNF236, MSL2, OPA1, MORC3, MIER3, ZBTB5, SGMS2, ANKRD18EP, HOOK3,
PLEKHA8, PUM1, SLC30A7, SETD7, ARID2, PBRM1, DSTYK, CCDC6, TRIM33, UFL1, KMT2C, KLF12, FZD7, COP1, LONP2, DNAJC3, ZNF12, ZHX1, BRAF, CILK1, CTNND1, EPC2, ZBTB41, ZBTB11, RNF180,
NIPBL, SNX30, SCYL2, MTMR9, ZBTB21, MYO9A, UBR5, RC3H2, KLHL9, ANKIB1, AKAP9, EXT1, BNIP2, RELCH, TRIP12, DENND1B, TDRD3, TMEM117, KDM5B, PYGO1, PDIK1L, SLC71A1, ZBTB24, FNDC3B, SBNO1,
DOP1A, TMCC1, ZBTB10, MIA3, KIDINS220, RNF216, LCA5, UGDH, STRN, LPGAT1, ATXN7, LATS1, MICU3, GNAQ, ZNF407, ZRANB1, DGKH, SMARCAD1, ATXN1, MID2, PHACTR2, SRPK2, ERCC6L2, SCAF8, TAF2,
SLK, RALGAPA1, ENAH, KDM5A, ZNF597, ZKSCAN2, CCSER2, VPS13D, ICE1, ZNF507, ZNF624, URI1, HIPK1, DPY19L3, INO80, SYNC, STAG1, GNG12, RAPGEF2, ATP11C, ZNF132, DPP8, SLC12A2, AHR, ECPAS,
ZNF221, ZNF75D, SLC35F4, GTF2A1, ZBTB14, RAB3GAP2, PTP4A2, DMXL1, CSDE1, ZNF616, ATP11B, PPIP5K2, SLC9A6, TTC3, RAB30, MYOF, MAP1A, FBXW11, SEC24B, TMED8, PARG, LGALS2, MYO1B, EPM2AIP1, IQGAP1,
MACO1, UGGT1, IL13RA1, NUDT11, POGK, ZMYND11, SMAD4, CMTR2, ZBTB6, ALS2, UBE3C, ATR, RO60, SNTB2, NFATC3, NCOA2, ZNF112, DYRK2, AP4E1, SHOC2, EXOC5, CYP1B1, VPS13B, CDK12, WDFY1

Transcription factor: ZNF398 (zinc finger protein 398)
